Phenotype: trichoid sensillum of antennal segment 3
Species: Drosophila melanogaster
Database: FlyBase phenotype annotations (phenotypic class, or the anatomical structure affected)
Description: Olfactory sensillum of antennal segment 3 whose external sensory part is a sharply pointed hair arising from a conspicuous cylindrical base. The walls of the hair are perforated by irregularly distributed pores connecting to a lymph filled lumen containing 1-3 ORN dendrites, unbranched except occasionally near the hair tip.
Identifier: FBbt:00004173
Synonyms: sensillum trichodeum of antennal segment 3
Parent terms: is a antennal segment 3 sense organ; is a olfactory sensory organ; is a trichoid sensillum; is a adult antennal sensillum
Child terms with annotated genes: antennal trichoid sensillum at4 (1); antennal trichoid sensillum at1 (3)

Genes whose perturbation gives this phenotype (11):
- N (Notch): N<l1N-ts1> PMID:9043085
- lz (lozenge): lz<s> PMID:8295076; lz<12-4669> PMID:8295076; lz<1>; 26 more
- rn (rotund): rn<tod> PMID:16928861; rn<tot> PMID:16928861
- Klp64D (Kinesin-like protein at 64D): Klp64D<k1> PMID:21233284
- shi (shibire): shi<2> PMID:9043085
- Osi23 (Osiris 23): Osi23<3> (adult stage) PMID:38652268
- amos (absent MD neurons and olfactory sensilla): amos<1> PMID:12925594; amos<2> PMID:12925594
- Or67d (Odorant receptor 67d): Or67d<GAL4-1> PMID:17392786; Or67d<GAL4-2> PMID:17392786; Or67d<UAS.cHa> PMID:16928861
- Klp68D (Kinesin-like protein at 68D): Klp68D<KG03849> PMID:21233284
- sbb (scribbler): sbb<6> (somatic clone) PMID:16624911
- Kap3 (Kinesin associated protein 3): Kap3<V6> PMID:21233284

Further genes annotated to more specific terms (1):
- lush (lush)
